# PMC7288655 F9

Organism: Homo sapiens
Source: Enrichr library PFOCR Pathways 2023
Set type: genes read from a pathway figure of a published paper
Resource: https://pfocr.wikipathways.org/

Genes (12):
BAMBI BMPR2 CUL1 FMOD FRK FST IFNG NODAL PITX2 SKP1 SMAD4 TGFBR1

Study: PMC7288655
